microRNA set: GO0006590 thyroid hormone generation
Species: Mus musculus
Database: miEAA, miRWalk GO mature

microRNAs (4):
mmu-miR-30e-5p mmu-miR-146a-5p mmu-miR-297a-5p mmu-miR-17-5p
